GO term: negative regulation of ectodermal cell fate specification
Species: Homo sapiens
Database: Gene Ontology annotations
Description: Any process that restricts, stops or prevents a cell from specifying into an ectoderm cell.
Identifier: GO:0042666
Synonyms: down regulation of ectodermal cell fate specification; down-regulation of ectodermal cell fate specification; downregulation of ectodermal cell fate specification; negative regulation of ectoderm cell fate specification; suppression of ectoderm cell fate; suppression of ectodermal cell fate
Parent terms: is a negative regulation of cell fate specification; is a regulation of ectodermal cell fate specification
Regulates: negatively regulates ectodermal cell fate specification
Aspect: biological process
Evidence codes: IMP mutant phenotype

Genes annotated directly (1):
- FZD7 (frizzled class receptor 7): involved in, IMP PMID:18681827
